FAR/SIN/STRIPAK complex (GO:0090443)
Homo sapiens, miEAA, GO Annotations indirect mature

microRNAs (173):
hsa-miR-3133, hsa-miR-5007-3p, hsa-miR-484, hsa-miR-129-5p, hsa-miR-1305, hsa-miR-6873-3p, hsa-miR-423-5p, hsa-miR-6740-3p, hsa-miR-215-3p, hsa-miR-1343-3p, hsa-miR-4284, hsa-miR-5008-3p, hsa-miR-98-5p, hsa-miR-1301-5p, hsa-miR-586, hsa-miR-33a-3p, hsa-miR-142-3p, hsa-miR-500b-3p, hsa-miR-302c-5p, hsa-let-7c-5p, hsa-miR-4789-5p, hsa-miR-149-3p, hsa-miR-3146, hsa-miR-6783-3p, hsa-miR-507,
hsa-miR-200c-3p, hsa-miR-4275, hsa-miR-4776-3p, hsa-miR-30d-5p, hsa-miR-4458, hsa-miR-2276-3p, hsa-miR-4539, hsa-miR-1-3p, hsa-miR-362-3p, hsa-miR-26b-5p, hsa-miR-548ay-3p, hsa-miR-26b-3p, hsa-miR-486-3p, hsa-let-7g-5p, hsa-miR-5697, hsa-miR-1297, hsa-let-7d-5p, hsa-miR-7157-3p, hsa-miR-583, hsa-miR-8055, hsa-miR-4283, hsa-miR-6864-3p, hsa-miR-548h-3p, hsa-miR-584-5p, hsa-miR-6083,
hsa-miR-4637, hsa-miR-26a-5p, hsa-miR-4724-5p, hsa-let-7e-5p, hsa-miR-6773-3p, hsa-miR-4495, hsa-miR-557, hsa-miR-181b-5p, hsa-miR-5011-5p, hsa-miR-5189-5p, hsa-miR-767-5p, hsa-miR-5680, hsa-miR-8485, hsa-miR-4652-3p, hsa-miR-4789-3p, hsa-miR-125b-5p, hsa-miR-4688, hsa-let-7i-5p, hsa-miR-8064, hsa-miR-335-3p, hsa-miR-7844-5p, hsa-miR-618, hsa-miR-4755-3p, hsa-miR-4485-5p, hsa-miR-3182,
hsa-miR-4728-5p, hsa-miR-190a-3p, hsa-miR-5197-5p, hsa-miR-539-5p, hsa-miR-6743-5p, hsa-miR-6817-3p, hsa-miR-4465, hsa-miR-5585-3p, hsa-miR-656-3p, hsa-miR-6879-3p, hsa-miR-5003-3p, hsa-miR-24-3p, hsa-let-7f-5p, hsa-miR-4313, hsa-miR-4265, hsa-miR-103a-2-5p, hsa-miR-6778-3p, hsa-miR-4508, hsa-miR-155-5p, hsa-miR-218-2-3p, hsa-miR-580-3p, hsa-miR-1206, hsa-miR-4254, hsa-miR-548z, hsa-miR-3184-5p,
hsa-miR-30c-5p, hsa-miR-4715-3p, hsa-miR-548at-3p, hsa-miR-30e-5p, hsa-miR-758-5p, hsa-miR-3941, hsa-miR-6785-5p, hsa-miR-3927-3p, hsa-miR-153-5p, hsa-miR-3926, hsa-miR-141-5p, hsa-miR-6784-5p, hsa-miR-4708-5p, hsa-miR-6502-5p, hsa-miR-1285-3p, hsa-miR-4712-3p, hsa-miR-6890-3p, hsa-miR-3680-3p, hsa-miR-1281, hsa-miR-4762-5p, hsa-miR-3667-3p, hsa-miR-7977, hsa-miR-6858-3p, hsa-miR-197-3p, hsa-miR-383-3p,
hsa-miR-450b-5p, hsa-miR-3140-3p, hsa-miR-6868-3p, hsa-miR-548ac, hsa-miR-203a-3p, hsa-miR-30a-5p, hsa-miR-6860, hsa-miR-498-5p, hsa-miR-4642, hsa-miR-30b-5p, hsa-miR-4500, hsa-miR-548d-3p, hsa-miR-554, hsa-miR-3064-3p, hsa-miR-7110-3p, hsa-miR-603, hsa-miR-6853-3p, hsa-miR-5683, hsa-miR-3187-5p, hsa-miR-4294, hsa-miR-6825-5p, hsa-miR-6737-3p, hsa-miR-564, hsa-miR-548bb-3p, hsa-miR-6734-3p,
hsa-miR-18a-3p, hsa-miR-218-5p, hsa-miR-500a-3p, hsa-miR-2053, hsa-miR-3935, hsa-miR-6883-5p, hsa-let-7b-5p, hsa-miR-329-3p, hsa-miR-6831-5p, hsa-miR-299-5p, hsa-miR-1277-5p, hsa-miR-621, hsa-miR-6889-3p, hsa-miR-186-5p, hsa-let-7a-5p, hsa-miR-425-5p, hsa-miR-3690, hsa-miR-593-3p, hsa-miR-612, hsa-miR-3672, hsa-miR-342-3p, hsa-miR-568, hsa-miR-1304-3p
